# hsa-miR-504

Organism: Homo sapiens
Source: Harmonizome dataset TargetScan Predicted Nonconserved microRNA Targets
Set type: microRNA
Association: target gene-microRNA associations predicted using nonconserved miRNA seed sequences
Measurement: association by computational motif search

microRNA 504. microRNAs (miRNAs) are short (20-24 nt) non-coding RNAs that are involved in post-transcriptional regulation of gene expression in multicellular organisms by affecting both the stability and translation of mRNAs. miRNAs are transcribed by RNA polymerase II as part of capped and polyadenylated primary transcripts (pri-miRNAs) that can be either protein-coding or non-coding. The primary transcript is cleaved by the Drosha ribonuclease III enzyme to produce an approximately 70-nt stem-loop precursor miRNA (pre-miRNA), which is further cleaved by the cytoplasmic Dicer ribonuclease to generate the mature miRNA and antisense miRNA star (miRNA*) products. The mature miRNA is incorporated into a RNA-induced silencing complex (RISC), which recognizes target mRNAs through imperfect base pairing with the miRNA and most commonly results in translational inhibition or destabilization of the target mRNA. The RefSeq represents the predicted microRNA stem-loop. [provided by RefSeq, Sep 2009] (NCBI Entrez Gene Database, 574507)

Genes (338):
ISCA2, DUS2, ZNF254, DPP10, TAB1, NT5E, RFPL3, PTPRK, NIPAL4, CARS2, TMEM38A, ZNF43, CYBC1, NCSTN, NLE1, RPP25, CCDC120, TMEM35B, GCAT, RASGRP1, CDHR3, SLC35A5, TFR2, TGM4, TAX1BP1,
TMEM223, MUC22, FJX1, TP53, TIMM22, PNMA8A, SLC5A5, ZMAT3, GALNT10, SFTPC, SLC28A1, RHOV, RASSF1, LRRC73, HTR5A, LDLRAP1, CFLAR, KCNK1, IL1RAP, ZNF716, TP53RK, WHR1, CYP2B6, ATG9B, CRB2,
KLHDC8B, PMPCB, RPL15, CFD, SAA2-SAA4, GCNT2, ANO7, DLC1, SAA4, CYTH2, RAB27A, ACSM2A, PAX5, SOWAHA, RAB4B, MET, FAM241A, SRP68, VSIG4, SH2D3A, TRIM38, WDR26, PDLIM2, SNX22, ZC3H12B,
MAPKAPK3, PGCKA1, PIGU, C4orf46, CLIP2, PCDH17, COPS7B, PRPF40B, TMEM44, CNR2, CCDC9B, CYB5R3, CNNM2, TOB2, SESN2, ADAMTS14, UBE4B, CCDC174, MEAK7, ANO6, EPHB1, NUDCD3, NECAB3, MYOM3, C11orf86,
SPTBN2, A2ML1, C5orf52, POLR3E, TCAF2, ITFG2, PLEKHN1, GPAM, SIPA1L3, CORO1A, PYCR3, SIN3A, CBARP, TNPO3, COPZ2, FAM170B, C1orf116, LOC100533997, TBC1D22A, TMEM192, LYVE1, ZFYVE27, TCIM, MAGEA5P, S100A7A,
CDCP1, HTATIP2, PLBD2, MAN2A2, BOK, IGSF9B, MACROD2, PSMB11, GCN1, CHMP7, TMEM74, ARRDC1-AS1, JAK3, FLRT2, TBX10, NEK5, PDP1, PITPNA, IHO1, TRIM25, PLD2, CFAP74, CMPK1, KCNK15, ZSCAN25,
MPRIP, ERC2, GCSAM, GAB4, LPIN1, ABHD14A, ICA1L, ENTPD1, PTPN7, MRTFA, PDRG1, DNAJB6, RRAS2, FTO, CDCA4, H2BW2, CCL22, LYNX1, TRPV6, ARHGEF18, LBR, CDK16, MOBP, CYP2W1, STARD3,
CHMP5, PIRT, NFX1, HS1BP3, CD226, NTM, SLC35C1, PICK1, CHD2, ZBTB1, RNF207, SNX20, GPR65, SHFL, ADGRG2, ATRNL1, AP5B1, PJA2, FEZ1, H3-5, FREM2, POLR2E, CNOT6, C1QTNF1, CYTH4,
CDIP1, MOB3A, RMP64, HENMT1, EXOSC6, SYNRG, XYLT2, BRME1, CDC42SE1, ABCA1, HAPLN4, TMEM121B, SLC35E1, XPO5, C6orf89, C12orf76, FUT2, MAP1LC3C, DPYSL2, ZBTB8A, KALRN, ACTR1B, TBX21, FMNL3, MOCS3,
ZNF491, TBC1D5, SERP1, OSBP2, SBF2, SURF6, LOC286238, EDC4, HTR4, PSMD14, GSG1L, ACBD7, FFAR4, SLC10A4, RER1, SS18L2, CRLF3, F7, LINC02693, BTBD7, NR2F2, LURAP1, P2RY11, PET117, SELENON,
PTGDR2, SLC10A7, SLC29A4, SLC17A5, GPRC6A, HNRNPDL, ZBTB45, PUS7L, SEPSECS, GART, GSG1, PPAN-P2RY11, GLCCI1, EFCAB13, SYT13, RFX2, MRPL43, SRRM3, ANLN, ODF2, ERVV-2, CD86, FRMD8, EDEM1, KNL1,
ZNF664-RFLNA, ZNF853, BATF2, ASB16-AS1, CEP83, COPS4, SUN1, EFNA5, RFLNA, ACSBG2, VPS33A, GATA3, CCND1, AHRR, HRNR, SEMA4A, KAT2B, NCS1, PCBD2, RDH10, NDUFV3, TRAF1, TNPO2, LDLRAD3, ZNF469,
TM4SF20, SPRY4, CTNNBIP1, CMTM6, TDP1, GOLGA3, MICAL3, EFHC1, TRAPPC8, VSTM2L, PLEKHB2, CTSB, SCN5A, VPS13B, TTC38, JADE2, UBXN2B, POFUT2, CSMD1, CNN1, CFAP20DC, IL38, ULK1, DVL1, EPHB3,
FADS6, PDCL, FCHSD1, SUMF2, ACKR2, IL13, ZMYND11, MOCS1, RPS6KA1, BLOC1S4, NHLH1, RAB25, PLA2G2F

Link: http://www.targetscan.org/cgi-bin/targetscan/vert_70/targetscan.cgi?mirg=hsa-miR-504
